# coh-3 (Rad21/Rec8-like protein C-terminal eukaryotic domain-containing protein)

Organism: Caenorhabditis elegans
Source: TransmiR v3, ChIP-seq

Level 1: binding at a predicted promoter (12):
- cel-mir-253
- cel-mir-2221
- cel-mir-249
- cel-mir-1832a
- cel-mir-1819
- cel-mir-73
- cel-mir-230
- cel-mir-74
- cel-mir-239a
- cel-mir-34
- cel-mir-2212
- cel-mir-356a

Level 2: binding at a promoter supported by high-throughput data (3):
cel-mir-54, cel-mir-55, cel-mir-56
